Organism: Homo sapiens
Source: DisGeNET, all sources
Class: Finding

Score 0.1 to 0.3 (10):
POLG XPA EMC1 MAPK8IP3 ABHD12 QRICH1 TWNK SELENON TBCK EMC1-AS1

Disease: Decreased tendon reflex
UMLS: C0700078
